GABRR2 (Homo sapiens): relations recorded in curated interaction databases

GABRR2 interacts with CSNK2A1 (HPRD) [PMID 12175859]; GABRR1 (HPRD) [PMID 9153229]; MAP1B (HPRD) [PMID 11102469]; PRKCA (HPRD) [PMID 9839716]; SQSTM1 (HPRD) [PMID 12431995].